Organism: Candida tropicalis MYA-3404
Source: Gene Ontology annotations
Aspect: biological process
Evidence codes: IEA electronic annotation

Genes annotated directly: acts upstream of or within, IEA (4):
- CNB1 (calcineurin regulatory subunit B)
- IRE1 (bifunctional endoribonuclease/protein kinase)
- CRZ1 (DNA-binding transcription factor)
- MKC1 (mitogen-activated serine/threonine-protein kinase)

Further genes annotated to more specific terms (2):
CTRG_04851, NAM7

GO term: mRNA catabolic process
The chemical reactions and pathways resulting in the breakdown of mRNA, messenger RNA, which is responsible for carrying the coded genetic 'message', transcribed from DNA, to sites of protein assembly at the ribosomes.
Identifier: GO:0006402
Synonyms: mRNA breakdown; mRNA catabolism; mRNA degradation
Parent terms: is a RNA catabolic process; is a negative regulation of gene expression; is a mRNA metabolic process
Child terms with annotated genes: nuclear-transcribed mRNA catabolic process (2)
